Organism: Homo sapiens
Source: ChEA3 tissue library, liver
Content: genes co-expressed with the factor in samples of this tissue

Co-expressed genes (300):
NAP1L4, RPL4, TNPO3, KPNB1, SET, CDCA7L, CNOT6, MN1, RPLP0, RPSA, EIF4B, ABL2, PABPC4, HNRNPU, CTD-2116N17.1, KDM1A, UNC119B, C5orf34, RPL6, EEF2, DYNC1H1, ADAMTS3, NCAPD2, CAND1, ZMYM4,
CCDC6, IPO5, RPL13, NUP205, PARP1, SNRNP200, RCC1, HEATR1, FAM53C, EIF2S3, NUP160, RRM1, LRRC75A, SSRP1, GLI3, CADM3, CSNK1A1, GAPVD1, WARS1, POLA1, KCNK15, HEG1, HERC2, WASF2, SF3B3,
LGI2, CSNK1G1, PRDM4, ANKFY1, GTF3C4, RPL26, CDK2, LRP8, DIAPH3, RFWD3, XPOT, BTBD3, DRAM1, EPRS1, VGLL4, STAM, CCT2, MCM2, XPO1, NVL, LARS1, DOCK11, NANOS1, RPL7A, GPR156,
EDRF1, MTHFD1L, SUZ12, DES, SNRPCP17, UBXN7, TTF2, SLC16A6, IPO9, TICRR, NCAPG2, SENP3, PPP4R1, ICE1, CSNK2A1, HOXA1, PTPN1, RCC2, LSM11, FBXW11, BTBD7, GRPEL2, TNPO1, BEND3, DHX9,
HUWE1, PABPC1, ADAMTS9, TRAF3, CDYL2, WT1, YEATS2, CLSPN, NUP188, SBNO1, PLAAT5, ARHGEF10, NUP133, PRC1, MARK1, THUMPD3, TRIP13, SPINK13, RAD21, AIDA, EIF4G2, HS3ST2, CRTC3, RC3H2, SUPT16H,
MAT2A, KPNA6, AHCTF1, POLR2B, MAPKAP1, DHX33, DHX8, SRPX, CCT5, INCENP, TOPBP1, ZKSCAN2, ITGA8, SLC71A2, NEMP1, IPO7, JRK, CKAP5, ARIH2, ARHGAP11B, PAPLN, KCNJ12, PARG, STXBP5, ATP7A,
BMS1, NCAPD3, ADCY3, SMC1A, RACGAP1, GINS4, KDM4A, FOXK2, IP6K1, ZNF845, FGD1, TAFA3, HNRNPF, DONSON, CHD8, DTL, AKAP10, CCNT1, CENPN, RP11-213G2.1, PRKDC, STIL, ACTG1, DNAJC9, ZBTB35,
YBX1, RCOR1, KIF23, STX6, ODF2, PTGIS, LRRC37A17P, ADO, EXO1, ADNP, DHX57, ECPAS, KIF26A, GART, BNC1, BNC2, BUB1, ANAPC1, FANCI, CAD, HEATR5A, PRPF8, SYNM, TINCR, SPIN4,
CIZ1, TASOR2, AP2B1, LIN9, OBI1, ITPR1, NCR3LG1, PLEKHA2, ITPRIPL2, MYO10, CSPG4P13, MSH6, MKNK2, IGSF10, IARS1, ZFAT, BBS12, PRIM2, GPN1, CCDC93, KIAA1549, UBE4B, LARP1, CAMSAP1, TUBA1B,
NACA, FBXW2, CCDC85C, WDR82, ZNF137P, BEND3P1, ARHGEF2, RBM15B, NAF1, TTBK2, AC011043.2, AC011841.1, RIMKLB, BICD1, MTHFD2, RAB40A, DDN, ZNRF2P2, CAPRIN1, SULF2, NOB1, GPR143, ZFYVE26, HAUS2, CDCA2,
WASHC2C, SGO1, TTL, OSBPL10, VN1R81P, SH3GL2, ADSL, PHLPP2, SLCO3A1, NSD2, LMNB1, NPM1, KIF20A, OR7E126P, ERI1, AMMECR1L, STK24, IMPDH2, VPS35L, MASTL, INO80, SLC36A1, GXYLT2, TEX36, BUB1B,
CDCA4, TBC1D14, COLGALT1, CDC25A, EIF3B, SPDL1, HOXC10, QRICH1, IGF1R, AGO2, ZWILCH, MAP1B, TMED7-TICAM2, WRN, PLEKHM2, ALX3, AP2M1, ZFTA, PA2G4, ZDHHC20, TEAD1, CSPG4P10, GPR107, GAN, SMC4

Transcription factor: YY1 (YY1 transcription factor)
